# decreased glutamine level

Organism: Mus musculus
Source: Mouse Genome Informatics, Mammalian Phenotype annotations of single-gene genotypes

reduction in the amount of glutamine, a non-essential alpha-amino acid synthesized from glutamate and ammonia that may become conditionally essential in hypercatabolic states

Genes whose perturbation gives this phenotype (6):
- Ptprt (protein tyrosine phosphatase receptor type T): Ptprt<m1Rgsc>/Ptprt<m1Rgsc> PMID:32938684
- Slc38a3 (solute carrier family 38, member 3): Slc38a3<m1Ingm>/Slc38a3<m1Ingm> PMID:26490457
- Dclk3 (doublecortin-like kinase 3): Dclk3<tm1.2Geno>/Dclk3<tm1.2Geno> PMID:39908340
- Pdxp (pyridoxal (pyridoxine, vitamin B6) phosphatase): Pdxp<tm1.2Ango>/Pdxp<tm1.2Ango> PMID:30327125
- Aldh5a1 (aldhehyde dehydrogenase family 5, subfamily A1): Aldh5a1<tm1Kmg>/Aldh5a1<tm1Kmg> PMID:12067239
- Got1l1 (glutamic-oxaloacetic transaminase 1-like 1): Got1l1<tm1.1Himo>/Got1l1<tm1.1Himo> PMID:25287256

Further genes annotated to more specific terms (2):
Dbt Slc38a4

Identifier: MP:0030707
Synonyms: reduced glutamine level
Parent terms: is a decreased amino acid level; is a abnormal glutamine level
Child terms with annotated genes: decreased circulating glutamine level (2)
